# negative regulation of thrombin-activated receptor signaling pathway

Organism: Rattus norvegicus
Source: Gene Ontology annotations
Aspect: biological process
Evidence codes: IC inferred by curator; IEA electronic annotation; ISO sequence orthology

Any process that stops, prevents, or reduces the frequency, rate or extent of thrombin-activated receptor protein signaling pathway activity. A thrombin receptor signaling pathway is the series of molecular signals generated as a consequence of a thrombin-activated receptor binding to one of its physiological ligands.

Genes annotated directly (6):
- Lrp1b (LDL receptor related protein 1B): involved in, IEA
- Snca (synuclein alpha): involved in, IEA; ISO
- Serpine1 (serpin family E member 1): involved in, ISO
- Plek (pleckstrin): involved in, IEA; ISO
- Lrp2 (LDL receptor related protein 2): involved in, IC PMID:8626514; IEA
- Lrp1 (LDL receptor related protein 1): involved in, IC PMID:8626514; IEA

Identifier: GO:0070495
Synonyms: negative regulation of thrombin receptor signaling pathway
Parent terms: is a negative regulation of G protein-coupled receptor signaling pathway; is a regulation of thrombin-activated receptor signaling pathway
Regulates: negatively regulates thrombin-activated receptor signaling pathway
